Organism: Homo sapiens
Source: Enrichr library Descartes Cell Types and Tissue 2021
Set type: marker genes of a cell type
Resource: https://descartes.brotmanbaty.org/bbi/human-gene-expression-during-development/

Genes (119):
- H2AC17 (H2A clustered histone 17)
- EXOC3-AS1 (EXOC3 antisense RNA 1)
- HMGB1P24 (high mobility group box 1 pseudogene 24)
- PSMA8 (proteasome 20S subunit alpha 8)
- SLC22A1 (solute carrier family 22 member 1)
- MINAR1 (membrane integral NOTCH2 associated receptor 1)
- LYG1 (lysozyme g1)
- GMPPA (GDP-mannose pyrophosphorylase A)
- PCDHGB4 (protocadherin gamma subfamily B, 4)
- PBDC1 (polysaccharide biosynthesis domain containing 1)
- USP51 (ubiquitin specific peptidase 51)
- FAM238C (family with sequence similarity 238 member C)
- TEKT5 (tektin 5)
- ZNF491 (zinc finger protein 491)
- TP73 (tumor protein p73)
- ATP2A1 (ATPase sarcoplasmic/endoplasmic reticulum Ca2+ transporting 1)
- ELAC1 (elaC ribonuclease Z 1)
- MUC19 (mucin 19, oligomeric (gene/pseudogene))
- SPINK8 (serine peptidase inhibitor Kazal type 8 (putative))
- GPT (glutamic--pyruvic transaminase)
- HSD3B2 (hydroxy-delta-5-steroid dehydrogenase, 3 beta- and steroid delta-isomerase 2)
- CSRP3 (cysteine and glycine rich protein 3)
- LINC00616 (long independently transcribed non-coding RNA 616)
- ULK4P1 (ULK4 pseudogene 1)
- RNU6-518P (RNA, U6 small nuclear 518, pseudogene)
- RXYLT1 (ribitol xylosyltransferase 1)
- RNU6-681P (RNA, U6 small nuclear 681, pseudogene)
- SAXO1 (stabilizer of axonemal microtubules 1)
- BAK1 (BCL2 antagonist/killer 1)
- ANKRD45 (ankyrin repeat domain 45)
- RPL37P2 (ribosomal protein L37 pseudogene 2)
- ACVR2B-AS1 (ACVR2B antisense RNA 1)
- NPHP4 (nephrocystin 4)
- TRIM16L (tripartite motif containing 16 like (pseudogene))
- SNORA80A (small nucleolar RNA, H/ACA box 80A)
- SLC26A4 (solute carrier family 26 member 4)
- ZNF296 (zinc finger protein 296)
- TTLL9 (tubulin tyrosine ligase like 9)
- GALNT9 (polypeptide N-acetylgalactosaminyltransferase 9)
- RN7SL233P (RNA, 7SL, cytoplasmic 233, pseudogene)
- NOMO2 (NODAL modulator 2)
- TNFRSF10C (TNF receptor superfamily member 10c)
- RPL38P1 (RPL38 pseudogene 1)
- BOP1 (BOP1 ribosomal biogenesis factor)
- LINC00923 (long independently transcribed non-coding RNA 923)
- MYCBPAP (MYCBP associated protein)
- ZNF683 (zinc finger protein 683)
- SRP19 (signal recognition particle 19)
- RNU6-1054P (RNA, U6 small nuclear 1054, pseudogene)
- ACVR1C (activin A receptor type 1C)
- KDM4A-AS1 (KDM4A antisense RNA 1)
- CAV3 (caveolin 3)
- RN7SL166P (RNA, 7SL, cytoplasmic 166, pseudogene)
- HDHD5-AS1 (HDHD5 antisense RNA 1)
- LINC03122 (long independently transcribed non-coding RNA 3122)
- CFAP47 (cilia and flagella associated protein 47)
- IL1A (interleukin 1 alpha)
- RPL13AP5 (ribosomal protein L13a pseudogene 5)
- VAV3-AS1 (VAV3 antisense RNA 1)
- RN7SL749P (RNA, 7SL, cytoplasmic 749, pseudogene)
- RNU6-826P (RNA, U6 small nuclear 826, pseudogene)
- STAG3L1 (STAG3 cohesin complex component like 1 (pseudogene))
- PHKA2-AS1 (PHKA2 antisense RNA 1)
- GTF2H2B (general transcription factor IIH subunit 2B (pseudogene))
- TRIM17 (tripartite motif containing 17)
- CCT6B (chaperonin containing TCP1 subunit 6B)
- KIRREL1-IT1 (KIRREL1 intronic transcript 1)
- CCDC33 (coiled-coil domain containing 33)
- CTF1 (cardiotrophin 1)
- F2RL1 (F2R like trypsin receptor 1)
- BRWD1-IT1 (BRWD1 intronic transcript 1)
- MROH6 (maestro heat like repeat family member 6)
- FBXW9 (F-box and WD repeat domain containing 9)
- TYMSOS (TYMS opposite strand RNA)
- SNORA14A (small nucleolar RNA, H/ACA box 14A)
- PTPN5 (protein tyrosine phosphatase non-receptor type 5)
- MRPL30 (mitochondrial ribosomal protein L30)
- GPRC6A (G protein-coupled receptor class C group 6 member A)
- GCNT7 (glucosaminyl (N-acetyl) transferase family member 7)
- GPR61 (G protein-coupled receptor 61)
- ZC3H12A (zinc finger CCCH-type containing 12A)
- ANO7L1 (anoctamin 7 like 1 (pseudogene))
- MRGBP (MRG domain binding protein)
- TEX41 (testis expressed 41)
- CASC8 (cancer susceptibility 8)
- ZNF786 (zinc finger protein 786)
- LINC00862 (long independently transcribed non-coding RNA 862)
- AMIGO1 (adhesion molecule with Ig like domain 1)
- FAR1-IT1 (FAR1 intronic transcript 1)
- SATL1 (spermidine/spermine N1-acetyl transferase like 1)
- POU5F1P6 (POU class 5 homeobox 1 pseudogene 6)
- MIR8072 (microRNA 8072)
- VPS9D1-AS1 (VPS9D1 antisense RNA 1)
- SNOU13
- ZNF597 (zinc finger protein 597)
- CIDECP1 (CIDEC pseudogene 1)
- HMBOX1-IT1 (HMBOX1 intronic transcript 1)
- MINAR2 (membrane integral NOTCH2 associated receptor 2)
- CLXN (calaxin)
- SNX25P1 (sorting nexin 25 pseudogene 1)
- VMO1 (vitelline membrane outer layer 1 homolog)
- ZNF845 (zinc finger protein 845)
- SURF2 (surfeit 2)
- SNORD112 (small nucleolar RNA, C/D box 112)
- CAGE1 (cancer antigen 1)
- Y RNA
- CELA3B (chymotrypsin like elastase 3B)
- GRID2IP (Grid2 interacting protein)
- LINC02603 (long independently transcribed non-coding RNA 2603)
- VRTN (vertebrae development associated)
- ZNF747 (zinc finger protein 747)
- TUBBP5 (tubulin beta pseudogene 5)
- RNVU1-32 (RNA, variant U1 small nuclear 32)
- FRMPD3-AS1 (FRMPD3 antisense RNA 1)
- HOGA1 (4-hydroxy-2-oxoglutarate aldolase 1)
- MTERF2 (mitochondrial transcription termination factor 2)
- PROZ (protein Z, vitamin K dependent plasma glycoprotein)
- SNRPGP14 (small nuclear ribonucleoprotein polypeptide G pseudogene 14)
- LINC00887 (long independently transcribed non-coding RNA 887)

Gene set: SLC26A4 PAEP positive cells in Adrenal
